Relations of Homo sapiens SLC26A8 in MSigDB transcription factor motif sets, through Pathway Commons

SLC26A8 has its expression controlled by POU1F1.